Organism: Homo sapiens
Source: Enrichr library Virus-Host PPI P-HIPSTer 2020
Set type: human proteins that interact, or are predicted to interact, with a virus or viral protein
Resource: http://phipster.org/

Genes (39):
UBC, RBL2, RB1, CD8A, SFN, STAT3, RAD23B, STAT1, NPM1, PFAS, TERF1, TRIM28, YWHAB, TP53, SUMO1, GRB2, TAP2, YWHAE, VCP, YWHAZ, YWHAH, BRCA1, FN1, RBL1, MSN,
SRC, VCAM1, APP, TK1, SUMO2, TERF2, UBD, EZR, YWHAG, ATM, SQSTM1, ELAVL1, ESR1, YWHAQ

Set: Human papillomavirus 130 E1 (gene: E1)
